TRERF1 (transcriptional regulating factor 1)
Homo sapiens, ChEA3 tissue library, heart

Content: genes co-expressed with the factor in samples of this tissue

Co-expressed genes (300):
FGD1, NFRKB, SUPT20H, PTPRA, CNTROB, CCDC120, NLE1, ZNF212, MTA3, ZNF346, EXOC2, CAD, LAS1L, LIG1, SF3B2, CSTF2, S100PBP, GDAP1, IFT140, PHF13, BLMH, POLDIP3, ZNF74, FAM171A1, VAV2,
TTC31, RBFOX2, ERCC2, IFT27, TCF3, ZNF618, STK36, WDR27, PIGO, TP53, SUFU, POC1A, XPO7, GART, IGF2BP2, UBA1, KHDRBS1, CNOT3, HPS4, SMARCA4, SV2A, METTL9, POLA2, CEP89, DCAF7,
TM9SF4, DBN1, PIF1, INCENP, NRBP1, SMG6, KPNA2, TCF12, TRPC4AP, CTPS2, MORN1, LLGL1, R3HDM1, CCAR2, ACIN1, NDE1, EDC3, EHMT2, LDB1, COPS7B, CAPRIN1, NOLC1, MED12, CKAP5, TPGS2,
LRRC27, SAE1, TFAP4, NFYA, KDM1A, CUL7, SNRNP200, TRAF7, RRP1B, DROSHA, MMS19, YEATS2, TRAIP, INTS14, KCTD3, DHX40, GCN1, ZNF311, TXLNG, DEAF1, C8orf58, HMGN1, NCAPG2, FOXRED2, SSRP1,
RECQL5, KDM2B, TBP, CLK2, TOP3B, CHD8, DPF1, HNRNPUL1, RAB34, RCOR1, DALRD3, EFNA4, ITSN1, FANCE, GEMIN4, SMG9, HROB, USP22, CTR9, CHCHD6, IDH1, ZNF202, NONO, SIN3B, SLC25A22,
CACNB3, CDK19, BBS4, CHEK2, CNOT6, FBXO17, WDR19, PARN, ERBB3, TMCO6, PRRC1, ABL1, TBC1D22B, CBFA2T2, MKS1, OTUD5, SPIN1, VPS33B, MCM6, KIAA0753, CDK8, KIF2C, ZMYM3, FANCA, SLC24A1,
GMDS, TRIM6, TOP6BL, FBXO46, PAXIP1, UBTF, PATZ1, ZSWIM5, EXTL2, PAFAH1B3, TGIF2, OGG1, NIPSNAP1, SNAPC4, SETDB1, TRIP6, VANGL2, PFAS, ZNF496, ZNF517, RAVER1, SEC23IP, COP1, PRPF4, TRIM28,
BUB1B, GLG1, PHF12, DLG5, SACK1D, DDX47, IPO9, ALDH7A1, ZDHHC12, CLNS1A, MBIP, KHDC1, PRXL2B, UBTD2, HNRNPC, CREB3L4, FARP1, GYG2, TYSND1, BRD8, PODXL2, ZNRF3, PTPN23, WASF3, GRIN2D,
PRKD2, AMBRA1, QARS, MOV10, SNX5, PGLS, DZIP1, MAPK7, RBM15B, LMNB2, KNSTRN, ALDH16A1, RPL10A, IQGAP3, MTHFSD, ENDOV, RMI2, RNF4, ARHGEF10, DDX50, ACY1, PHF21A, SCRN1, TMEM183A, SEPTIN8,
SPIN3, TSPYL3, FNBP1, CEP164, IFT74, USP48, PTTG1, ZNF581, WDR75, KIF20A, LLGL2, HNRNPLL, PDCD11, TMBIM6, CPSF6, ERGIC3, MARK4, GAREM2, ZNF135, PCGF2, POLG2, SEPTIN9, NUP160, CCNG2, KCND1,
RAPGEFL1, CCNB2, EML4, CDC23, XXYLT1, EIF4H, NELFA, CHD3, ARMCX2, OXSR1, PMS2, SIPA1L1, RUVBL1, CCDC24, RCC2, TMEM25, ACTR5, SMO, TMEM9, TMEM39B, TTLL4, MGRN1, REEP4, HHAT, NUP62,
NAT10, SLC26A11, NPHP4, GSTP1, UNG, ZNF425, TDP1, PSRC1, CNIH2, AP2B1, CTNND1, NELFCD, MAGED4B, BCL9, PLPP6, RFX7, PRMT6, ZBTB5, CHERP, AHCYL2, FIP1L1, RNPEP, GGT1, ITM2C, MTA2
